GO term: thyroxine 5'-deiodinase activity
Species: Gallus gallus
Database: Gene Ontology annotations
Description: Catalysis of the reaction: 3,3',5-triiodo-L-thyronine + iodide + acceptor + H+ = L-thyroxine + acceptor-H2.
Identifier: GO:0004800
Synonyms: outer ring-deiodinating pathway; thyroxine 5' deiodinase activity
Parent terms: is a oxidoreductase activity, acting on X-H and Y-H to form an X-Y bond
Aspect: molecular function
Evidence codes: IBA biological aspect of ancestor; IDA direct assay; IEA electronic annotation

Genes annotated directly (4):
- A0A8V0XJF1: enables, IEA; IBA
- DIO2 (deiodinase, iodothyronine type II): enables, IDA PMID:10318780; IEA; IBA
- DIO1 (deiodinase, iodothyronine type I): enables, IDA PMID:9389494; IEA; IBA
- DIO3 (deiodinase, iodothyronine type III): enables, IEA; IBA
